# dextromethorphan

Organism: Homo sapiens
Source: DSigDB
Evidence: ChEMBL activity

Targets (1):
- CYP2D6 (cytochrome P450 family 2 subfamily D member 6 (gene/pseudogene)): Potency 2511.9 nM; AC50 2511.89 nM
